Organism: Mus musculus
Source: Rat Genome Database disease ontology annotations
Evidence codes: IAGP association of genotype and phenotype; ISO sequence orthology

Genes annotated directly (4):
- Slco2a1 (solute carrier organic anion transporter family, member 2a1): ISO from ClinVar PMID:24153155
- Ass1 (argininosuccinate synthetase 1): IAGP from MouseDO; ISO from CTD; ISO from ClinVar PMID:10987146; 1 more | susceptibility, ISO PMID:7557970
- Slc25a15 (solute carrier family 25 (mitochondrial carrier ornithine transporter), member 15): ISO PMID:10369256
- Slc25a13 (solute carrier family 25 (mitochondrial carrier, adenine nucleotide translocator), member 13): ISO from ClinVar PMID:10369257

Further genes annotated to more specific terms (2):
Arg1, Apob

Disease: citrullinemia
An inherited urea cycle disorder that involves the accumulation of ammonia and other toxic substances in the blood.
Identifier: DOID:9273
Synonyms: argininosuccinic acid synthase deficiency disease; argininosuccinic acid synthetase deficiency; Argininosuccinic Acid Synthetase Deficiency, Complete; Argininosuccinic Acid Synthetase Deficiency Disease; argininosuccinic acid synthetase deficiency disease, partial; argininosuccinic acid synthetase deficiency, partial
Parent terms: is a urea cycle disorder
Child terms with annotated genes: classic citrullinemia (2); Citrullinemia Type 2 (2)
